SREBF2 (Homo sapiens): relations recorded in curated interaction databases

SREBF2 interacts with ABLIM1 (IntAct/BioGRID) [PMID 20936779]; ABLIM2 (IntAct/BioGRID) [PMID 20936779]; APEX1 (BioGRID) [PMID 28986522]; ARHGEF1 (IntAct/BioGRID) [PMID 20936779]; ARRB1 (IntAct/BioGRID) [PMID 20936779]; ATF6 (BioGRID) [PMID 14765107]; ATF7IP (IntAct/BioGRID) [PMID 20936779]; ATXN1 (IntAct/BioGRID) [PMID 20936779]; AURKA (BioGRID) [PMID 28218735]; C3orf52 (BioGRID) [PMID 33961781]; CASP3 (BioGRID/HPRD) [PMID 8605870]; CASP8AP2 (IntAct/BioGRID) [PMID 20936779]; CCDC107 (BioGRID) [PMID 33961781]; CD3D (BioGRID) [PMID 33961781]; CD79B (IntAct/BioGRID) [PMID 28514442, 33961781]; CDH5 (IntAct/BioGRID) [PMID 28514442, 33961781]; CDK8 (IntAct/DIP) [PMID 16799563]; CDKN1B (IntAct) [PMID 15057270]; CGRRF1 (IntAct/BioGRID) [PMID 26186194, 28514442, 33961781]; CHRNB2 (BioGRID) [PMID 33961781]; CHRND (IntAct/BioGRID) [PMID 28514442, 33961781]; CIAO2A (BioGRID) [PMID 33961781]; COPS5 (IntAct/BioGRID) [PMID 20936779]; CREB1 (IntAct/BioGRID) [PMID 20936779]; CREBBP (IntAct/DIP/BioGRID/HPRD) [PMID 8918891, 16799563, 25368385].
SREBF2 interacts with CYP19A1 (BioGRID) [PMID 33961781]; CYP26B1 (BioGRID) [PMID 33961781]; DISC1 (IntAct) [PMID 29961565]; DKK3 (IntAct/BioGRID) [PMID 28514442, 33961781]; EGR1 (IntAct/BioGRID) [PMID 20936779]; EP300 (BioGRID/HPRD) [PMID 8918891]; ERLIN2 (BioGRID) [PMID 24217618]; FAXC (BioGRID) [PMID 33961781]; FBXW7 (BIND) [PMID 16054087]; FHL2 (IntAct/BioGRID) [PMID 32296183, 33961781]; FHL3 (IntAct/BioGRID) [PMID 20936779]; GOLGB1 (IntAct/BioGRID) [PMID 20936779]; GP9 (BioGRID) [PMID 33961781]; GPR182 (BioGRID) [PMID 33961781]; HCST (BioGRID) [PMID 33961781]; HDAC3 (BioGRID) [PMID 18403372]; HINFP (BioGRID) [PMID 22288532]; HLA-DPA1 (IntAct/BioGRID) [PMID 26186194, 28514442, 33961781]; HNF4A (BIND/IntAct/BioGRID/HPRD) [PMID 12855700, 14988562, 20926756]; HNRNPL (BioGRID) [PMID 28611215]; HSPA5 (IntAct/BioGRID) [PMID 20936779]; HTT (IntAct) [PMID 17500595]; IGHM (BioGRID) [PMID 33961781]; IL17RA (BioGRID) [PMID 33961781]; IL17RC (IntAct/BioGRID) [PMID 28514442, 33961781].
SREBF2 interacts with INSIG1 (BioGRID/HPRD) [PMID 12202038, 12242332, 12842885]; INSIG2 (HPRD) [PMID 12242332]; ITGB4 (IntAct/BioGRID) [PMID 20936779]; KCNA2 (BioGRID) [PMID 33961781]; KCNG4 (BioGRID) [PMID 33961781]; KLF13 (BioGRID) [PMID 16303770]; KPNA3 (IntAct) [PMID 15057270]; KPNA5 (IntAct) [PMID 15057270]; KPNB1 (BIND/IntAct/BioGRID/HPRD) [PMID 10397761, 11283257, 14645851, 20360068]; LDLRAD1 (BioGRID) [PMID 33961781]; LGR4 (BioGRID) [PMID 33961781]; LINC00839 (BioGRID) [PMID 30631154]; LMBR1L (BioGRID) [PMID 31073040]; LZTR1 (IntAct/BioGRID) [PMID 20211142]; MAPK1 (BioGRID/HPRD) [PMID 10627507, 14988395]; MAPK3 (BioGRID/HPRD) [PMID 10627507, 14988395]; MARCHF4 (BioGRID) [PMID 33961781]; MAX (BIND) [PMID 12808131]; MED1 (IntAct/DIP) [PMID 16799563]; MED15 (IntAct/DIP) [PMID 16799563]; MED6 (IntAct/DIP) [PMID 16799563]; MRPS6 (IntAct/BioGRID) [PMID 21988832]; MS4A15 (BioGRID) [PMID 33961781]; MTNR1B (IntAct/BioGRID) [PMID 26514267]; MYC (BIND) [PMID 12808131].
SREBF2 interacts with NAE1 (IntAct/BioGRID) [PMID 21988832]; NFYA (IntAct/BioGRID) [PMID 20936779]; NFYC (IntAct/BioGRID) [PMID 20936779, 32296183]; NKAIN1 (BioGRID) [PMID 33961781]; NKX2-1 (IntAct) [PMID 23625920]; NPAT (BioGRID) [PMID 22288532]; NR1H4 (IntAct) [PMID 24321096]; NR5A2 (BioGRID) [PMID 17283069]; NRG1 (IntAct/BioGRID) [PMID 26186194, 28514442, 33961781]; NUP153 (IntAct) [PMID 18845677]; NUP62 (IntAct) [PMID 25435324]; NUTF2 (IntAct) [PMID 15057270]; OS9 (IntAct/BioGRID) [PMID 20936779]; OSBP (BioGRID) [PMID 33156328]; PARK7 (BioGRID) [PMID 22666465]; PCDHB3 (BioGRID) [PMID 33961781]; PCDHGC4 (BioGRID) [PMID 33961781]; PIAS1 (IntAct/BioGRID) [PMID 20936779]; PIAS2 (IntAct/BioGRID) [PMID 20936779]; PIAS3 (IntAct/BioGRID) [PMID 20936779]; PIGH (BioGRID) [PMID 33961781]; PSMD4 (IntAct/BioGRID) [PMID 20936779]; PTH1R (BioGRID) [PMID 26186194]; RAB11B (IntAct/HPRD) [PMID 16169070]; RAB7A (BioGRID) [PMID 34432599].
SREBF2 interacts with RAMP2 (BioGRID) [PMID 33961781]; RAN (IntAct) [PMID 15057270, 18845677]; RANBP2 (IntAct) [PMID 18845677]; RIGI (BioGRID) [PMID 32513696]; RNF139 (BioGRID) [PMID 19706601]; RNF170 (BioGRID) [PMID 33961781]; SACM1L (BioGRID) [PMID 33156328]; SCAP (BioGRID/HPRD) [PMID 9242699, 10896675, 12242332, 33156328, 33961781]; SLC39A12 (IntAct/BioGRID) [PMID 28514442, 33961781]; SLC39A4 (IntAct/BioGRID) [PMID 26186194, 28514442, 33961781]; SLC4A4 (IntAct/BioGRID) [PMID 20936779]; SLC4A8 (IntAct/BioGRID) [PMID 28514442, 33961781]; SMAD3 (BIND/IntAct/BioGRID/HPRD) [PMID 15527767]; SP1 (IntAct/BioGRID/HPRD) [PMID 10976766, 20936779]; SPINT2 (BioGRID) [PMID 26186194]; SPRING1 (BioGRID) [PMID 32694731]; SPTBN1 (IntAct/BioGRID) [PMID 20936779]; SREBF1 (BioGRID) [PMID 15798184]; SUMO1 (HPRD) [PMID 12615929]; TAF1 (BIND) [PMID 12808131]; TMCO3 (IntAct/BioGRID) [PMID 28514442, 33961781]; TMED5 (BioGRID) [PMID 33961781]; TMEM268 (BioGRID) [PMID 33961781]; TMEM59 (BioGRID) [PMID 33961781]; TMEM9B (BioGRID) [PMID 33961781].
SREBF2 interacts with TP53 (IntAct) [PMID 22265415]; TRRAP (BioGRID) [PMID 22288532]; TTC1 (IntAct/BioGRID) [PMID 20936779]; TTYH1 (BioGRID) [PMID 33961781]; UBE2I (IntAct/BioGRID/HPRD) [PMID 12615929, 20936779]; VAPA (BioGRID) [PMID 33156328]; VIRMA (BioGRID) [PMID 29507755]; VSIG4 (BioGRID) [PMID 33961781]; WRAP73 (IntAct) [PMID 26675238]; ZDHHC17 (IntAct/BioGRID) [PMID 20936779]; ZMYM2 (IntAct/BioGRID) [PMID 20936779]; ZNRF4 (IntAct/BioGRID) [PMID 28514442, 33961781]; ZYX (IntAct/BioGRID) [PMID 20936779].
SREBF2 is in a complex with PAQR3 (CORUM) [PMID 26311497]; SCAP (CORUM) [PMID 26311497].